# MP_ABNORMAL_PHYSIOLOGICAL_NEOVASCULARIZATION

Organism: Mus musculus
Source: MSigDB 2026.2.Mm, Mammalian Phenotype Ontology

anomalies in the development of new blood vessels in restoration of blood circulation during the healing process

Members (24):
- Atp2a2 (ATPase, Ca++ transporting, cardiac muscle, slow twitch 2)
- B4galt1 (UDP-Gal:betaGlcNAc beta 1,4- galactosyltransferase, polypeptide 1)
- Ccl2 (C-C motif chemokine ligand 2)
- Cd44 (CD44 antigen)
- Cd47 (CD47 antigen (Rh-related antigen, integrin-associated signal transducer))
- Clic4 (chloride intracellular channel 4)
- Creg1 (cellular repressor of E1A-stimulated genes 1)
- Cxcl12 (C-X-C motif chemokine ligand 12)
- Cxcr3 (C-X-C motif chemokine receptor 3)
- Epas1 (endothelial PAS domain protein 1)
- Flt1 (FMS-like tyrosine kinase 1)
- H2ax (H2A.X variant histone)
- Itgb3 (integrin beta 3)
- Mfge8 (milk fat globule EGF and factor V/VIII domain containing)
- Mmp9 (matrix metallopeptidase 9)
- Myct1 (myc target 1)
- Nos2 (nitric oxide synthase 2, inducible)
- Ptk2b (PTK2 protein tyrosine kinase 2 beta)
- Rnf213 (ring finger protein 213)
- Rras (RAS oncogene related)
- Scd1 (stearoyl-Coenzyme A desaturase 1)
- Scd4 (stearoyl-coenzyme A desaturase 4)
- Spp1 (secreted phosphoprotein 1)
- Thbs1 (thrombospondin 1)

Exact source: MP:0003710
